sarcomere
Bos taurus, Gene Ontology annotations

The repeating unit of a myofibril in a muscle cell, composed of an array of overlapping thick and thin filaments between two adjacent Z discs.

Identifier: GO:0030017
Parent terms: is a cellular anatomical structure; part of myofibril
Child terms with annotated genes: striated muscle myosin thick filament (1); striated muscle thin filament (13); A band (18); I band (92)
Aspect: cellular component
Evidence codes: IBA biological aspect of ancestor; IDA direct assay; IEA electronic annotation; ISS sequence or structural similarity

Genes annotated directly (10):
- ABRA (actin binding Rho activating protein): is active in, IBA | located in, IEA
- ACTC1 (actin alpha cardiac muscle 1): is active in, IBA
- ADPRHL1 (ADP-ribosylhydrolase like 1): located in, ISS; IEA
- LRRC10 (leucine rich repeat containing 10): is active in, IBA | located in, IEA
- MYH2 (myosin heavy chain 2): located in, IDA PMID:8634266
- MYH7 (myosin heavy chain 7): located in, IEA; ISS
- PYROXD1 (pyridine nucleotide-disulphide oxidoreductase domain 1): located in, ISS; IEA
- SYNE2 (spectrin repeat containing nuclear envelope protein 2): is active in, IBA
- TMOD1 (tropomodulin 1): located in, ISS; IEA
- TPM1 (tropomyosin 1): located in, IDA PMID:8634266

Genes annotated directly: located in, IEA (20):
RYR2, SQSTM1, ACTN3, MYOM1, MMP2, CSRP3, CALM2, MYBPHL, ARHGEF25, TCAP, TNNI3, CAVIN4, DCTN4, MTM1, ACTN2, A0A3Q1MNZ5, MTMR12, MYBPC3, ILK, ACTA1

Further genes annotated to more specific terms (104):
ACTA2, ACTN1, ACTN4, AKAP4, ANKRD1, ANKRD2, ANKRD23, ASB2, ATP2B4, BAG3, BBS5, BMP10, C28H10orf71, CACNA1S, CAPN3, CFL2, CMYA5, CSRP1, CSRP2, DES, DNAJB4, DNAJB6, DST, FBP2, FBXL22,
FHL2, FHL3, FKBP1A, FKBP1B, GGPS1, GLRX3, HSPB1, IGFN1, ITGB1BP2, JPH1, JPH2, JUP, KAT2B, KCNN1, KCNN2, KCNN3, KRT19, KY, LDB3, LMOD3, LRRC39, MYL12B, MYL2, MYL3, MYO18B,
MYOM2, MYOM3, MYOT, MYOZ1, MYOZ2, MYOZ3, MYPN, MYZAP, NBR1, NEB, NEBL, NEXN, NOS1, NRAP, PALLD, PARVA, PARVB, PDLIM1, PDLIM2, PDLIM3, PDLIM4, PDLIM7, POLR2M, PPP1R12A, PPP1R12B,
PPP2R5A, PPP3CA, PPP3CB, RYR1, SCN1A, SCN3B, SCN5A, SMN2, SMPX, SPTBN1, STUB1, SYNPO, SYNPO2, SYNPO2L, TMOD2, TMOD3, TMOD4, TNNC1, TNNI1, TNNI2, TNNT1, TNNT2, TNNT3, TRIM32, TRIM54,
TRIM63, TUFT1, UNC45B, XIRP2
